Organism: Mus musculus
Source: Alliance of Genome Resources curated wild-type expression
Aspect: anatomical structure

Genes expressed here (2):
- Fgf10 (fibroblast growth factor 10): (TS23, RNA in situ) PMID:11782400
- Fgf7 (fibroblast growth factor 7): (TS23, RNA in situ) PMID:11782400

Structure: mammary fat pad precursor
Identifier: EMAPA:38039
Parent terms: part of mammary gland primordium
